Organism: Homo sapiens
Source: MSigDB 2026.2.Hs, WikiPathways

Members (7):
- F13B (coagulation factor XIII B chain)
- F2 (coagulation factor II, thrombin)
- PLG (plasminogen)
- FGG (fibrinogen gamma chain)
- FGA (fibrinogen alpha chain)
- FGB (fibrinogen beta chain)
- F13A1 (coagulation factor XIII A chain)

Gene set: WP_COVID_19_THROMBOSIS_AND_ANTICOAGULATION
COVID 19 thrombosis and anticoagulation
Exact source: WP4927
